Organism: Homo sapiens
Source: ChEA3 tissue library, liver
Content: genes co-expressed with the factor in samples of this tissue

Co-expressed genes (300):
CTTNBP2NL, PPP1R9B, KPNA6, METRNL, ZBTB45P2, ABL2, MICB, FAM53C, CSNK1A1, MAP7D1, SIM2, NIBAN2, STX6, SPRR2A, KCNK15, BEND3P3, GLIS2, SAPCD2, FBXL19, TOR4A, ADAM21, MYOF, CDYL2, TCTN2, BAG3,
ESYT2, ZBTB45P1, ADO, TINCR, ITPRIPL2, FUT4, SAP30, LINC00431, HOXA6, PXN, SLCO4A1, ARHGEF19, VPS37B, WNT9A, ODF2, JAG2, ELF4, LRP8, ANTXRL, FTH1, PRDM4, FBXW10B, AMZ1, SCN5A, ARHGEF4,
TANC2, FOXD3, YBX3, SYNM, RAP1GAP2, ULBP2, BCAR3, KIAA1549L, CHST3, SKOR1, MARK1, LDC1P, YAP1, MGAT5B, PAX9, DUXAP8, TMEM231, BMS1, PLCB3, MTHFD1L, AGAP2, ADAM21P1, IMPDH1, CSPG4P13, NRARP,
BRD3OS, SLC6A6, ADPRHL1, DUSP7, IFNWP19, PRSS23, CSNK1G1, CYSRT1, BEND3P1, AC098826.5, XXBAC-BPG181B23.6, PPP1R2, WNT7B, HOXA7, KCNJ12, ZNF629, USP54, CAMSAP1, AGAP1, MED27, RAET1G, SLCO3A1, SNAPC1, PLEKHM2, RIPOR1,
PARG, PLEKHM1, AC234582.1, PLXND1, RELT, HOXB7, HOXA9, RP11-55J15.2, CYP27B1, RNASE3, TMED7-TICAM2, YEATS2, RP11-141C7.5, PTPN14, CLSTN1, CBR3, CAMK2G, RP11-723O4.3, AC018755.18, ITPR3, PIEZO1, LINC03124, DNAJC5, DDN, SH3BP5,
MYO10, WWTR1, CARD14, IGFL1P1, LIMK1, TMEM44, BCL9L, HOXA4, CDR2L, DUSP4, ANKRD42, CSNK2A1, C10orf55, RNF145, LFNG, DUXAP9, KDM4D, MNT, TULP3, NANOS1, ZSWIM4, ZNRF2P2, RP11-27I1.4, HNRNPA1P33, CENPN,
AC093724.2, KCTD11, SLC71A2, RPLP0P6, LA16C-60H5.7, HOXC10, HOXA1, EVPL, LRFN4, TMF1, GRPEL2, PLAU, RAB11FIP5, RAB40A, BMS1P22, PLEKHA2, ABL1, SMURF1, RP11-213G2.1, SNAI1, AMPD3, RPS6KA4, ZNF322, RAET1L, HCN2,
RP11-322E11.6, NDST2, SLC45A4, GBX2, SECTM1, NCOR2, ASB6, HOXA10, SH2B2, ARHGEF25, MYADML2, RP11-465B22.3, ADSS2, DOCK9, SPTLC1, ANXA11, C5orf34, H2BP2, RP11-727A23.1, RPH3A, CTD-2105E13.6, UNC119B, FKBP4, PLAUR, PLXNA1,
IER5L, TCF3, KLK5, CTD-2116N17.1, BCR, SVIL2P, PABPC4, SLC16A6, ADCY3, CSPG4P10, RPSAP41, ALX3, PTPN1, FOXE1, SRGAP2, RP11-752G15.4, MRPS31P4, DNMBP, S100A2, AC004840.8, AC092835.2, KTI12, RP11-727F15.14, H3-7, AMMECR1L,
PRIM2, IL2RA, ENDOU, RNF39, ZFP90, TLR2, CCDC181, IFT70A, DFFBP1, MECOM, FLNA, YKT6, DNAAF4, IRAK1, SUSD6, HCAR2, MYADM, DHX57, CDK2, GLUD1P3, RP11-145E5.5, LAMB3, ATG101, CUZD1, AC243587.1,
HMGN2P5, GPN1, TRPC4, CTC-281F24.5, RPL23AP53, CDCP1, TRIOBP, DPY19L2P5, SSPN, TGFB3, GALNT2, CHD3, SLC28A3, ATP2C2, RNASE2, SH3PXD2B, CATSPERZ, SMURF2P1, OR2C3, HMGB3P20, MGAT5, DMPK, UBE2H, CICP16, PRPH,
ZSCAN20, ZNRF2P1, CEP170, SPATA20P1, STRIP1, RP11-266K4.1, FSTL3, LLNLR-271C9.1, FAM90A1, CIZ1, TTBK2, CHRNA5, CEP55, AC069513.1, AC023908.1, ITGA6, FAM27B, BLID, IRAK3, KLF4, RNF225, CD99P1, SFN, EIF1P4, CALHM3

Transcription factor: FOXC1 (forkhead box C1)
